Structure: uterus epithelium
Species: Mus musculus
Database: Alliance of Genome Resources curated wild-type expression
Identifier: EMAPA:38032
Parent terms: is a female reproductive system epithelium; part of uterus
Child terms with annotated genes: uterine horn epithelium (3); epithelial layer of cervix uteri (20); endometrium epithelium (83)
Aspect: anatomical structure

Genes expressed here (12):
- Cdh1 (cadherin 1): (TS27, immunohistochemistry) PMID:33530552; (TS28, immunohistochemistry) PMID:28682643
- Pik3ip1 (phosphoinositide-3-kinase interacting protein 1): (TS28, immunohistochemistry) PMID:29289536
- Hif1a (hypoxia inducible factor 1, alpha subunit): (TS28, RT-PCR) PMID:29911998
- Nos2 (nitric oxide synthase 2, inducible): (TS28, RNA in situ) PMID:10333363
- Yy1 (YY1 transcription factor): (TS28, immunohistochemistry) PMID:28682643
- Epas1 (endothelial PAS domain protein 1): (TS28, RT-PCR) PMID:29911998
- Esr1 (estrogen receptor 1 (alpha)): (TS28, immunohistochemistry) PMID:1874174; (TS25, immunohistochemistry) PMID:1874174
- Tspo (translocator protein): (TS28, immunohistochemistry) PMID:24040265
- Mdk (midkine): (TS28, immunohistochemistry) PMID:8537330
- Clu (clusterin): (TS28, RNA in situ) PMID:8354695
- E2f1 (E2F transcription factor 1): (TS27, RNA in situ) PMID:8788032; (TS26, RNA in situ) PMID:8788032
- Mki67 (antigen identified by monoclonal antibody Ki 67): (TS28, immunohistochemistry) PMID:29911998

Further genes annotated to more specific terms (90):
- Tmprss13 (transmembrane protease, serine 13)
- Ppm1g (protein phosphatase 1G (formerly 2C), magnesium-dependent, gamma isoform)
- Ctnnb1 (catenin beta 1)
- Inhba (inhibin beta-A)
- Stc1 (stanniocalcin 1)
- Mapkapk2 (MAP kinase-activated protein kinase 2)
- Ghrl (ghrelin)
- Oprm1 (opioid receptor, mu 1)
- Crebrf (CREB3 regulatory factor)
- Celsr2 (cadherin, EGF LAG seven-pass G-type receptor 2)
- Scrib (scribbled planar cell polarity)
- Fgf9 (fibroblast growth factor 9)
- Fn1 (fibronectin 1)
- Cxcl14 (C-X-C motif chemokine ligand 14)
- Adipor2 (adiponectin receptor 2)
- Hspg2 (perlecan (heparan sulfate proteoglycan 2))
- Plcb1 (phospholipase C, beta 1)
- Tjp1 (tight junction protein 1)
- Epha1 (Eph receptor A1)
- Lats2 (large tumor suppressor 2)
- Bysl (bystin-like)
- Gsk3b (glycogen synthase kinase 3 beta)
- Tgfbr1 (transforming growth factor, beta receptor I)
- Fgl2 (fibrinogen-like protein 2)
- Tgfb2 (transforming growth factor, beta 2)
- Emp2 (epithelial membrane protein 2)
- Lmo4 (LIM domain only 4)
- Tgfbr2 (transforming growth factor, beta receptor II)
- Pdgfra (platelet derived growth factor receptor, alpha polypeptide)
- Mt1 (metallothionein 1)
- Inhbb (inhibin beta-B)
- Pde11a (phosphodiesterase 11A)
- Trp63 (transformation related protein 63)
- Fasl (Fas ligand)
- Tdg (thymine DNA glycosylase)
- Vegfa (vascular endothelial growth factor A)
- Pdgfrb (platelet derived growth factor receptor, beta polypeptide)
- Tpbg (trophoblast glycoprotein)
- Slc40a1 (solute carrier family 40 (iron-regulated transporter), member 1)
- Fgf2 (fibroblast growth factor 2)
- Pdgfa (platelet derived growth factor, alpha)
- Vangl2 (VANGL planar cell polarity 2)
- Mtmr2 (myotubularin related protein 2)
- Trim25 (tripartite motif-containing 25)
- Tbx3 (T-box 3)
- Ptges (prostaglandin E synthase)
- Fzd10 (frizzled class receptor 10)
- Atp6v0a4 (ATPase, H+ transporting, lysosomal V0 subunit A4)
- Pdgfb (platelet derived growth factor subunit B)
- Ppard (peroxisome proliferator activator receptor delta)
- Limk2 (LIM domain kinase 2)
- Gabrp (gamma-aminobutyric acid type A receptor subunit pi)
- Gaa (glucosidase, alpha, acid)
- Mtmr1 (myotubularin related protein 1)
- Hoxa11 (homeobox A11)
- Lamb1 (laminin B1)
- Crebzf (CREB/ATF bZIP transcription factor)
- Sox17 (SRY (sex determining region Y)-box 17)
- Epha4 (Eph receptor A4)
- Pthlh (parathyroid hormone-like peptide)
- Wnt7a (WNT family member 7A)
- Tmprss6 (transmembrane serine protease 6)
- Muc5b (mucin 5, subtype B, tracheobronchial)
- Hsd17b2 (hydroxysteroid (17-beta) dehydrogenase 2)
- Hectd1 (HECT domain E3 ubiquitin protein ligase 1)
- Cd248 (CD248 antigen, endosialin)
- Hpn (hepsin)
- Atp6v1f (ATPase, H+ transporting, lysosomal V1 subunit F)
- Esrra (estrogen related receptor, alpha)
- Mmp7 (matrix metallopeptidase 7)
- Wnt4 (WNT family member 4)
- Kremen1 (kringle containing transmembrane protein 1)
- Psap (prosaposin)
- Epha2 (Eph receptor A2)
- Hoxa10 (homeobox A10)
- Msx1 (msh homeobox 1)
- Efna3 (ephrin A3)
- Cxadr (coxsackie virus and adenovirus receptor)
- Brd2 (bromodomain containing 2)
- Lmbr1l (limb region 1 like)
- Adh1 (alcohol dehydrogenase 1 (class I))
- Pgr (progesterone receptor)
- Pam16 (presequence translocase-asssociated motor 16)
- Ly6a (lymphocyte antigen 6 family member A)
- Cd2ap (CD2-associated protein)
- Nrg4 (neuregulin 4)
- Hoxc9 (homeobox C9)
- Dkk1 (dickkopf WNT signaling pathway inhibitor 1)
- Nid1 (nidogen 1)
- Efna1 (ephrin A1)
